Organism: Homo sapiens
Source: Enrichr library PFOCR Pathways 2023
Set type: genes read from a pathway figure of a published paper
Resource: https://pfocr.wikipathways.org/

Genes (15):
SMAD4 SMAD3 E2F1 SMC3 BUB3 CDK7 SKP2 CDK2 ORC2 CDC20 BUB1 MDM2 RAD21 SMAD2 PCNA

Gene list: PMC6236198 F6
Study: PMC6236198
